Disease: von Willebrand disease 2
Species: Homo sapiens
Database: GenCC gene-disease validity submissions
Identifier: MONDO:0013304

Genes (1):
- VWF (von Willebrand factor): strong (autosomal recessive, Labcorp Genetics (formerly Invitae)) PMID:1832934 PMID:12737944; definitive (autosomal dominant, Laboratory for Molecular Medicine); strong (autosomal recessive, PanelApp Australia); strong (autosomal dominant, PanelApp Australia)
